Organism: Homo sapiens
Source: Harmonizome dataset HuGE Navigator Gene-Phenotype Associations
Set type: phenotype
Association: gene-phenotype associations by automated GWAS curation
Measurement: genetic association by text-mining

Genes (24):
- COMT (catechol-O-methyltransferase)
- CYP1A1 (cytochrome P450 family 1 subfamily A member 1)
- CYP2C19 (cytochrome P450 family 2 subfamily C member 19)
- CYP2E1 (cytochrome P450 family 2 subfamily E member 1)
- EGFR (epidermal growth factor receptor)
- EPHX1 (epoxide hydrolase 1)
- GSTM1 (glutathione S-transferase mu 1)
- GSTP1 (glutathione S-transferase pi 1)
- GSTT1 (glutathione S-transferase theta 1)
- IL13 (interleukin 13)
- IL1B (interleukin 1 beta)
- IL1RN (interleukin 1 receptor antagonist)
- IRF4 (interferon regulatory factor 4)
- MARCO (macrophage receptor with collagenous structure)
- MMP1 (matrix metallopeptidase 1)
- MPO (myeloperoxidase)
- MUC2 (mucin 2, oligomeric mucus/gel-forming)
- MUC5AC (mucin 5AC, oligomeric mucus/gel-forming)
- MUC5B (mucin 5B, oligomeric mucus/gel-forming)
- NQO1 (NAD(P)H quinone dehydrogenase 1)
- PON1 (paraoxonase 1)
- SERPINA1 (serpin family A member 1)
- STAT6 (signal transducer and activator of transcription 6)
- TNF (tumor necrosis factor)

Gene set: Bronchitis
A bronchial disease that is an inflammation of the bronchial tubes. It is caused by bacteria and viruses. The disease has_symptom cough with mucus, has_symptom shortness of breath, has_symptom low fever and has_symptom chest tightness. (Human Disease Ontology, DOID_6132)
